Organism: Homo sapiens
Source: Enrichr library Rummagene transcription factors
Set type: gene sets mined from supplementary tables of open-access papers
Resource: https://rummagene.com/

Genes (115):
- ABHD17C (abhydrolase domain containing 17C, depalmitoylase)
- ACOX1 (acyl-CoA oxidase 1)
- ADAM9 (ADAM metallopeptidase domain 9)
- ADRB2 (adrenoceptor beta 2)
- ALAS1 (5'-aminolevulinate synthase 1)
- ARHGEF37 (Rho guanine nucleotide exchange factor 37)
- ATG13 (autophagy related 13)
- BMAL2 (basic helix-loop-helix ARNT like 2)
- CAB39 (calcium binding protein 39)
- CARHSP1 (calcium regulated heat stable protein 1)
- CDC25A (cell division cycle 25A)
- CDC50B (cell division cycle 50 P4-ATPase accessory subunit B)
- CDCA5 (cell division cycle associated 5)
- CDV3 (CDV3 homolog)
- CEACAM1 (CEA cell adhesion molecule 1)
- CEACAM5 (CEA cell adhesion molecule 5)
- CEACAM6 (CEA cell adhesion molecule 6)
- CEACAM7 (CEA cell adhesion molecule 7)
- CFLAR (CASP8 and FADD like apoptosis regulator)
- CHST2 (carbohydrate sulfotransferase 2)
- CKAP4 (cytoskeleton associated protein 4)
- CLCN5 (Cl-/H+ antiporter 5)
- CSRNP2 (cysteine and serine rich nuclear protein 2)
- DCUN1D3 (defective in cullin neddylation 1 domain containing 3)
- DHCR7 (7-dehydrocholesterol reductase)
- DLG3 (discs large MAGUK scaffold protein 3)
- DLX3 (distal-less homeobox 3)
- DNAJC5 (DnaJ heat shock protein family (Hsp40) member C5)
- DTL (denticleless E3 ubiquitin protein ligase adapter)
- DUSP16 (dual specificity phosphatase 16)
- ERCC1 (ERCC excision repair 1, endonuclease non-catalytic subunit)
- FEM1B (fem-1 homolog B)
- FEZ1 (fasciculation and elongation protein zeta 1)
- GLUL (glutamate-ammonia ligase)
- GMPPB (GDP-mannose pyrophosphorylase B)
- GPR18 (G protein-coupled receptor 18)
- GPR68 (G protein-coupled receptor 68)
- HECTD1 (HECT domain E3 ubiquitin protein ligase 1)
- HSPA8 (heat shock protein family A (Hsp70) member 8)
- IDH3A (isocitrate dehydrogenase (NAD(+)) 3 catalytic subunit alpha)
- ITSN2 (intersectin 2)
- JMY (junction mediating and regulatory protein, p53 cofactor)
- KATNB1 (katanin regulatory subunit B1)
- KCTD11 (potassium channel tetramerization domain containing 11)
- KIF1B (kinesin family member 1B)
- KLF3 (KLF transcription factor 3)
- KLK10 (kallikrein related peptidase 10)
- KRT80 (keratin 80)
- LMTK2 (lemur tail kinase 2)
- LPIN2 (lipin 2)
- LRRC8B (leucine rich repeat containing 8 VRAC subunit B)
- LYPD5 (LY6/PLAUR domain containing 5)
- MAP2K3 (mitogen-activated protein kinase kinase 3)
- MCMBP (minichromosome maintenance complex binding protein)
- MPRIP (myosin phosphatase Rho interacting protein)
- MPZL2 (myelin protein zero like 2)
- MYO5B (myosin VB)
- N4BP1 (NEDD4 binding protein 1)
- NAMPT (nicotinamide phosphoribosyltransferase)
- NLRX1 (NLR family member X1)
- NSDHL (NAD(P) dependent 3-beta-hydroxysteroid dehydrogenase NSDHL)
- ODC1 (ornithine decarboxylase 1)
- OSBP2 (oxysterol binding protein 2)
- PGLYRP4 (peptidoglycan recognition protein 4)
- PRKCH (protein kinase C eta)
- PRMT5 (protein arginine methyltransferase 5)
- PSG1 (pregnancy specific beta-1-glycoprotein 1)
- PSG3 (pregnancy specific beta-1-glycoprotein 3)
- PSG4 (pregnancy specific beta-1-glycoprotein 4)
- PSG6 (pregnancy specific beta-1-glycoprotein 6)
- PSG7 (pregnancy specific beta-1-glycoprotein 7)
- PSG8 (pregnancy specific beta-1-glycoprotein 8)
- PSG9 (pregnancy specific beta-1-glycoprotein 9)
- PSME4 (proteasome activator subunit 4)
- PTGES2 (prostaglandin E synthase 2)
- PTPN11 (protein tyrosine phosphatase non-receptor type 11)
- RELL2 (RELT like 2)
- RRM2 (ribonucleotide reductase regulatory subunit M2)
- RUSC2 (RUN and SH3 domain containing 2)
- SACK1D (scaffolding CK1 anchoring protein D)
- SAMD8 (sterile alpha motif domain containing 8)
- SAV1 (salvador family WW domain containing protein 1)
- SDR42E1 (short chain dehydrogenase/reductase family 42E, member 1)
- SERPINB3 (serpin family B member 3)
- SERPINB4 (serpin family B member 4)
- SH3KBP1 (SH3 domain containing kinase binding protein 1)
- SHB (SH2 domain containing adaptor protein B)
- SHC1 (SHC adaptor protein 1)
- SIAH2 (siah E3 ubiquitin protein ligase 2)
- SLC11A2 (solute carrier family 11 member 2)
- SLC25A25 (solute carrier family 25 member 25)
- SLC30A1 (solute carrier family 30 member 1)
- SLC31A1 (solute carrier family 31 member 1)
- SLC43A3 (solute carrier family 43 member 3)
- SMPD1 (sphingomyelin phosphodiesterase 1)
- SOX7 (SRY-box transcription factor 7)
- SPIRE1 (spire type actin nucleation factor 1)
- STK38L (serine/threonine kinase 38 like)
- TAOK1 (TAO kinase 1)
- TEX101 (testis expressed 101)
- TFRC (transferrin receptor)
- TLE3 (TLE family member 3, transcriptional corepressor)
- TMEM88 (transmembrane protein 88)
- TNFRSF4 (TNF receptor superfamily member 4)
- TPM3 (tropomyosin 3)
- TRIM62 (tripartite motif containing 62)
- TSC22D1 (TSC22 domain family member 1)
- TTC39A (tetratricopeptide repeat domain 39A)
- UGCG (UDP-glucose ceramide glucosyltransferase)
- USP38 (ubiquitin specific peptidase 38)
- USP6NL (USP6 N-terminal like)
- XK (X-linked Kx blood group antigen, Kell and VPS13A binding protein)
- ZDHHC13 (zDHHC palmitoyltransferase 13)
- ZDHHC21 (zDHHC palmitoyltransferase 21)
- ZNF800 (zinc finger protein 800)

Set: PMC3938679-pone.0090284.s007.pdf-2-STAT3 STAT3
Study: PMC3938679
